# abnormal memory t cell number

Organism: Mus musculus (genes given as human orthologs)
Source: Harmonizome dataset MPO Gene-Phenotype Associations
Set type: phenotype
Association: gene-phenotype associations from phenotyping studies of knockout mice
Measurement: association by various assays depending on phenotype

deviation from the normal number of distinctly differentiated long-lived T cells that have the phenotype CD45RO-positive and CD127-positive (Mammalian Phenotype Ontology, MP_0008048)

Genes (64):
ARL4D, BACH2, BATF3, BCL2L1, BCL6B, CARD11, CDKN1A, CORO1A, CXCR2, CYBC1, DCK, DEF6, E2F2, EOMES, ETS1, FBXO7, GCLC, GRAP2, IL15, IL15RA, IL20RB, IL2RA, IL2RB, IL7R, IRF2,
ITK, KAZN, KMT5B, LAIR1, LAT, LAT2, MAN2A1, MYC, NCR1, NFIL3, NFKB1, NFKBIA, NFKBIB, PRKCH, PSMB11, PTPN22, PTPRC, RASGRP1, RASSF5, RBBP7, RIGI, RRAS2, SETMAR, SGMS1, STK17B,
STK4, SYK, SYTL1, TBX21, TESPA1, THEMIS, TNFSF12, TNFSF13, TNFSF13B, UNC93B1, WDTC1, ZAP70, ZC3H12A, ZNF335

Link: http://www.informatics.jax.org/searches/Phat.cgi?id=MP:0008048
